Transcription factor: PRDM10 (PR/SET domain 10)
Organism: Homo sapiens
Source: TFLink, small- and large-scale evidence (part 2 of 2)

Targets, continued:
MTFP1, MTFR1L, MTFR2, MTHFD2, MTHFR, MTHFS, MTIF3, MTLN, MTM1, MTMR1, MTMR10, MTMR14, MTMR2, MTMR3, MTMR4, MTNAP1, MTO1, MTPN, MTREX, MTRF1L, MTRFR, MTRR, MTSS1, MTURN, MTUS1,
MUC13, MUC4, MUL1, MUS81, MVB12A, MVB12B, MVP, MX1, MXD3, MXI1, MXRA8, MYADM, MYB, MYBL2, MYBPC2, MYBPHL, MYCBP, MYCBP2, MYCL, MYCN, MYD88, MYDGF, MYEF2, MYEOV, MYG1,
MYH10, MYH11, MYH9, MYL11, MYL12A, MYL12B, MYL3, MYL5, MYL6, MYL6B, MYO15A, MYO15B, MYO18A, MYO19, MYO1A, MYO1B, MYO1C, MYO1D, MYO3A, MYO5B, MYO5C, MYO6, MYO9A, MYO9B, MYOF,
MYORG, MYPOP, MYSM1, MYT1, MZT2B, N4BP2L1, N4BP2L2, N4BP3, NAA11, NAA38, NAA40, NAA50, NAA60, NAAA, NAALADL2, NAB1, NAB2, NABP2, NACA, NACAD, NADK, NADK2, NAF1, NAGK, NAGLU,
NAGPA, NAIF1, NALCN, NANOS3, NAP1L4, NAPA, NAPB, NAPEPLD, NARF, NAT10, NAT14, NAT9, NAV1, NAV2, NAXD, NBDY, NBEA, NBEAL1, NBL1, NBN, NBPF1, NBPF11, NBPF12, NBPF14, NBPF19,
NBPF3, NBPF9, NCAM1, NCAPD2, NCAPG, NCAPG2, NCAPH, NCAPH2, NCBP1, NCBP2L, NCEH1, NCK2, NCKAP1, NCKAP1L, NCKAP5L, NCLN, NCOA2, NCOR2, NCR1, NCR3LG1, NCSTN, NDC1, NDC80, NDE1, NDEL1,
NDFIP2, NDOR1, NDRG1, NDRG2, NDRG3, NDRG4, NDST1, NDST2, NDUFA10, NDUFA13, NDUFA2, NDUFA6, NDUFA7, NDUFA9, NDUFAF1, NDUFAF3, NDUFAF5, NDUFAF6, NDUFAF8, NDUFB1, NDUFB2, NDUFB3, NDUFB5, NDUFB7, NDUFB8,
NDUFC1, NDUFS3, NDUFS7, NDUFS8, NDUFV3, NECAP2, NECTIN1, NECTIN2, NECTIN3, NECTIN4, NEDD4L, NEDD8, NEDD9, NEFH, NEIL2, NEK2, NEK5, NEK6, NEK9, NEMF, NEMP1, NEMP2, NEO1, NEU1, NEU3,
NEURL1, NEURL4, NEXN, NF1, NFASC, NFAT5, NFATC1, NFATC2, NFATC2IP, NFATC4, NFE2L1, NFE2L2, NFIA, NFIB, NFIC, NFIX, NFKB1, NFKB2, NFKBIA, NFKBIB, NFKBID, NFKBIL1, NFKBIZ, NFU1, NFX1,
NFXL1, NFYA, NFYC, NGDN, NGEF, NGFR, NGLY1, NGRN, NHEJ1, NHLRC4, NHP2, NHS, NHSL1, NHSL3, NIBAN1, NIBAN2, NIF3L1, NIFK, NIM1K, NIN, NIP7, NIPA1, NIPAL3, NIPBL, NIPSNAP1,
NIPSNAP2, NIPSNAP3B, NISCH, NIT1, NKAIN2, NKAP, NKAPD1, NKD1, NKIRAS1, NKIRAS2, NKRF, NKTR, NKX2-2, NKX3-1, NLGN1, NLGN2, NLK, NLRC5, NLRP1, NMD3, NME1, NME2, NME3, NME4, NME5,
NME7, NMRAL1, NMRK1, NMT1, NMU, NOC3L, NOC4L, NOCT, NOD1, NOG, NOL3, NOL4, NOL4L, NOL8, NOLC1, NOMO3, NONO, NOP10, NOP56, NOP58, NOS3, NOSIP, NOTCH2, NOTCH2NLA, NOTCH4,
NOTUM, NOVA1, NOX3, NOXO1, NPAS1, NPAS3, NPAT, NPBWR2, NPHP3, NPHS1, NPLOC4, NPM3, NPNT, NPRL3, NPTX1, NQO2, NR1D1, NR1D2, NR1H2, NR1H3, NR2C2, NR2E1, NR2F1, NR2F2, NR2F6,
NR3C1, NR4A2, NR5A1, NR6A1, NRAS, NRBP1, NRBP2, NRDC, NRDE2, NREP, NRG2, NRG4, NRIP1, NRL, NRM, NRN1, NRP1, NRSN2, NRXN3, NSD2, NSD3, NSG1, NSL1, NSMCE1, NSMCE2,
NSMCE3, NSRP1, NSUN3, NSUN4, NSUN6, NT5C2, NT5C3A, NT5C3B, NT5DC1, NT5DC2, NT5DC3, NTHL1, NTN3, NTN4, NTNG2, NTRK1, NTS, NUB1, NUBP1, NUBPL, NUCB2, NUCLEOLIN, NUDC, NUDT12, NUDT15,
NUDT16, NUDT16L1, NUDT19, NUDT3, NUDT4, NUDT4B, NUDT5, NUDT8, NUDT9, NUMA1, NUMBL, NUP153, NUP155, NUP188, NUP214, NUP37, NUP43, NUP54, NUP62, NUP93, NUP98, NUS1, NUTF2, NUTM1, NVL,
NXF1, NXN, NXPH2, OAF, OARD1, OAS3, OAT, OAZ3, OBSCN-AS1, OBSL1, OCEL1, OCIAD2, OCM, ODAD1, ODAD4, ODAPH, ODF4, ODR4, OGA, OGDH, OGFOD2, OGG1, OGT, OLFM1, OLFML2B,
OLIG1, ONECUT1, ONECUT2, ONECUT3, OPA1, OPA3, OPN3, OPN4, OPTN, OR2I1, ORAI3, ORC5, ORC6, ORMDL1, ORMDL2, OSBP, OSBP2, OSBPL10, OSBPL1A, OSBPL3, OSBPL5, OSBPL9, OSGEP, OSGIN2, OSMR,
OST4, OSTM1, OTOP2, OTP, OTUB1, OTUB2, OTUD1, OTUD3, OTUD4, OTUD5, OTULIN, OVOL2, OVOL3, OXCT1, OXNAD1, OXR1, OXSM, OXSR1, OXTR, P2RY14, P3H3, P3H4, PA2G4, PAAT, PABPC1,
PABPC4L, PABPN1, PACRG, PACRGL, PACS1, PACSIN1, PACSIN2, PACSIN3, PAF1, PAFAH1B2, PAFAH1B3, PAGE1, PAGR1, PAICS, PAIP2, PAK1, PAK1IP1, PAK2, PAK6, PALD1, PALLD, PALM, PALM2AKAP2, PALM3, PALMD,
PAMR1, PAN2, PANK1, PANK3, PANK4, PANX1, PAOX, PAPOLA, PAQR4, PAQR7, PAQR9, PARD6A, PARG, PARK7, PARL, PARN, PARP1, PARP11, PARP2, PARP6, PARP9, PARPBP, PASK, PATJ, PATZ1,
PAX8, PAXIP1, PAXX, PBDC1, PBX1, PBX2, PBX3, PCBD1, PCBD2, PCBP1, PCBP2, PCBP4, PCCA, PCCB, PCDH15, PCDH7, PCDH8, PCDHAC2, PCED1A, PCED1B, PCGF1, PCGF2, PCGF5, PCK1, PCK2,
PCLAF, PCM1, PCMTD1, PCMTD2, PCNT, PCNX1, PCNX2, PCNX3, PCNX4, PCOLCE, PCOLCE2, PCP4L1, PCSK1, PCSK2, PCSK4, PCSK7, PCSK9, PCTP, PCYOX1, PCYOX1L, PCYT1A, PDCD1, PDCD10, PDCD4, PDCD6,
PDCD6IP, PDCL3, PDE11A, PDE1A, PDE1B, PDE2A, PDE4A, PDE4B, PDE4C, PDE4D, PDE4DIP, PDE6D, PDE6G, PDE8A, PDE9A, PDF, PDGFRB, PDIA3, PDIA4, PDIA5, PDIA6, PDIK1L, PDK1, PDK2, PDLIM5,
PDLIM7, PDP1, PDP2, PDPR, PDS5B, PDSS2, PDXDC1, PDXK, PDXP, PDZD2, PDZD7, PDZD8, PEAK1, PEAR1, PEG10, PELI2, PELO, PEMT, PER1, PER2, PET100, PET117, PEX10, PEX11G, PEX13,
PEX14, PEX2, PEX26, PEX3, PEX39, PEX6, PEX7, PFAS, PFDN1, PFDN2, PFDN4, PFKFB2, PFKFB3, PFKM, PFKP, PFN1, PGAM1, PGAP1, PGAP2, PGAP4, PGBD1, PGBD2, PGBD5, PGF, PGGT1B,
PGK1, PGLYRP2, PGM3, PGR, PGRMC2, PGS1, PHACTR1, PHACTR2, PHACTR3, PHACTR4, PHAF1, PHB1, PHC1, PHC2, PHETA1, PHF1, PHF11, PHF12, PHF13, PHF19, PHF2, PHF21A, PHF21B, PHF23, PHF24,
PHF3, PHF7, PHF8, PHKA2, PHKB, PHKG2, PHLDA3, PHLDB1, PHLDB2, PHLPP2, PHOSPHO1, PHRF1, PHTF1, PHYH, PHYHD1, PI4KA, PIANP, PIAS1, PIAS4, PICALM, PIDD1, PIEZO1, PIF1, PIGB, PIGBOS1,
PIGC, PIGH, PIGM, PIGO, PIGP, PIGQ, PIGS, PIGU, PIGV, PIGW, PIGX, PIH1D2, PIK3AP1, PIK3CB, PIK3CD, PIK3R1, PIK3R2, PIK3R3, PIK3R4, PILRA, PIM1, PIN4, PINK1, PINLYP, PINX1,
PIP4K2B, PIP4K2C, PIP4P2, PIP5K1A, PIP5K1B, PIP5K1C, PIPOX, PISD, PITPNA, PITPNB, PITPNC1, PITPNM2, PITPNM3, PITRM1, PITX1, PITX2, PITX3, PIWIL4, PJA2, PJVK, PKD1L2, PKIA, PKIG, PKM, PKMYT1,
PKN1, PKN2, PKN3, PKNOX1, PKP4, PLA2G12A, PLA2G12B, PLA2G1B, PLA2G4F, PLAAT1, PLAAT5, PLAC1, PLAC9, PLAG1, PLAGL1, PLAU, PLAUR, PLBD2, PLCB1, PLCB3, PLCD1, PLCD3, PLCE1, PLCG1, PLCG2,
PLCH1, PLCL1, PLCXD1, PLCXD3, PLD2, PLD3, PLEC, PLEKHA6, PLEKHA8, PLEKHB1, PLEKHB2, PLEKHF1, PLEKHG1, PLEKHG2, PLEKHG4, PLEKHG4B, PLEKHG5, PLEKHG6, PLEKHG7, PLEKHH1, PLEKHH3, PLEKHJ1, PLEKHM1, PLEKHO1, PLEKHO2,
PLIN3, PLK3, PLLP, PLOD2, PLOD3, PLPBP, PLPP5, PLPP6, PLPP7, PLPPR2, PLS1, PLS3, PLSCR4, PLTP, PLXDC1, PLXNA1, PLXNA2, PLXNA3, PLXNB1, PLXND1, PM20D2, PMAIP1, PMEPA1, PMF1, PMM1,
PMP22, PMS1, PMS2, PMVK, PNCK, PNISR, PNKD, PNKP, PNMA1, PNMA8A, PNN, PNPLA1, PNPLA2, PNPLA6, PNPLA7, PNPLA8, PNPO, POC1A, POC1B, POC1B-GALNT4, PODNL1, POFUT3, POFUT4, POGK, POGLUT1,
POGLUT3, POGZ, POLA2, POLD1, POLD3, POLE, POLE3, POLE4, POLG, POLH, POLI, POLL, POLR1A, POLR1B, POLR1C, POLR1D, POLR1G, POLR2A, POLR2C, POLR2F, POLR2I, POLR2K, POLR2L, POLR3A, POLR3B,
POLR3C, POLR3D, POLR3E, POLR3F, POLR3G, POLR3GL, POMP, POMZP3, PON2, POP1, POP4, POP5, POP7, POPDC3, POR, POU2F1, POU2F2, POU3F1, POU3F2, POU4F1, POU4F3, POU6F2, PPA1, PPARA, PPARG,
PPARGC1A, PPARGC1B, PPAT, PPDPF, PPFIA2, PPFIA3, PPFIA4, PPFIBP2, PPHLN1, PPIA, PPIB, PPIE, PPIL1, PPIL3, PPIL6, PPIP5K2, PPM1A, PPM1B, PPM1D, PPM1F, PPM1G, PPM1H, PPM1L, PPME1, PPOX,
PPP1CA, PPP1CB, PPP1CC, PPP1R10, PPP1R12B, PPP1R12C, PPP1R13L, PPP1R14B, PPP1R18, PPP1R1A, PPP1R2, PPP1R35, PPP1R37, PPP1R3B, PPP1R3D, PPP1R3E, PPP1R3F, PPP1R42, PPP1R7, PPP1R9A, PPP2CA, PPP2R1A, PPP2R2A, PPP2R3A, PPP2R3B,
PPP2R3C, PPP2R5A, PPP2R5B, PPP2R5C, PPP3R1, PPP4C, PPP4R1, PPP4R2, PPP4R3A, PPP5D1P, PPP6C, PPP6R1, PPP6R3, PPRC1, PPT2, PQBP1, PRADC1, PRAG1, PRCP, PRDM1, PRDM10, PRDM15, PRDM16, PRDM5, PRDM6,
PRDM8, PRDX1, PRDX2, PRDX3, PRDX4, PRDX6, PRELID3A, PREPL, PREX1, PREX2, PRG4, PRICKLE1, PRICKLE3, PRICKLE4, PRIM1, PRKAA1, PRKAA2, PRKACA, PRKAG2, PRKAR1A, PRKAR2A, PRKAR2B, PRKCA, PRKCB, PRKCE,
PRKCG, PRKCH, PRKCI, PRKCZ, PRKD2, PRKDC, PRKG1, PRKG2, PRKN, PRKRA, PRKRIP1, PRMT1, PRMT2, PRMT2IP, PRMT3, PRMT7, PROCA1, PROCR, PROM1, PRORP, PROSER3, PROX1, PRPF31, PRPF38A, PRPF39,
PRPF40A, PRPF40B, PRPF6, PRPF8, PRPH, PRPS1, PRPSAP1, PRR11, PRR12, PRR13, PRR14L, PRR15, PRR3, PRR35, PRR36, PRR5, PRRC1, PRRC2A, PRRC2B, PRRT1, PRRT2, PRRT3, PRRX1, PRSS16, PRSS2,
PRSS22, PRSS23, PRSS35, PRSS36, PRSS48, PRTFDC1, PRUNE2, PRXL2B, PRXL2C, PSAPL1, PSD3, PSD4, PSEN2, PSENEN, PSG4, PSIP1, PSKH1, PSKH2, PSMA1, PSMA6, PSMA7, PSMB1, PSMB10, PSMB2, PSMB3,
PSMB4, PSMB5, PSMB8, PSMB9, PSMC2, PSMC4, PSMC5, PSMD10, PSMD12, PSMD13, PSMD2, PSMD3, PSMD4, PSMD6, PSMD7, PSME1, PSME2, PSME3, PSME3IP1, PSMF1, PSMG3, PSPH, PSRC1, PSTK, PSTPIP2,
PTAR1, PTBP1, PTBP3, PTCD1, PTCD2, PTCD3, PTCH1, PTDSS1, PTDSS2, PTEN, PTER, PTGER2, PTGER4, PTGES, PTGES3, PTGFRN, PTGIS, PTGR1, PTGS2, PTH1R, PTK2, PTK7, PTMS, PTOV1, PTP4A1,
PTP4A2, PTPA, PTPDC1, PTPN1, PTPN14, PTPN18, PTPN21, PTPN22, PTPN4, PTPN7, PTPN9, PTPRA, PTPRB, PTPRF, PTPRH, PTPRS, PTPRU, PTRH1, PTRHD1, PUDP, PUM2, PUM3, PURA, PUS1, PUS10,
PUSL1, PVR, PWWP2A, PXMP2, PXN, PXT1, PYCR2, PYCR3, PYGO2, PYM1, PYROXD2, QARS1, QKI, QPCT, QPCTL, QRICH1, QRICH2, QSOX1, QTGAL, QTMAN, QTRT2, R3HCC1, R3HCC1L, R3HDM2, R3HDM4,
RAB10, RAB11A, RAB11B, RAB11FIP1, RAB11FIP3, RAB11FIP4, RAB11FIP5, RAB14, RAB15, RAB17, RAB1A, RAB1B, RAB21, RAB23, RAB26, RAB27A, RAB28, RAB2A, RAB30, RAB32, RAB33A, RAB33B, RAB34, RAB37, RAB3A,
RAB3B, RAB3C, RAB3GAP2, RAB3IL1, RAB40B, RAB40C, RAB5IF, RAB6A, RAB6B, RAB6D, RAB8A, RAB8B, RABAC1, RABEP2, RABGAP1, RABGAP1L, RABGEF1, RABGGTA, RABL6, RACK1, RAD17, RAD18, RAD21L1, RAD23B, RAD50,
RAD51B, RAD52, RAD54L, RAD9A, RAD9B, RAET1E, RAET1G, RAG1, RAI14, RALA, RALGAPA2, RALGAPB, RALGDS, RALY, RALYL, RAMP1, RAN, RANBP1, RANBP10, RANGAP1, RAP1GAP, RAP1GAP2, RAP1GDS1, RAP2C, RAPGEF4,
RAPGEF6, RAPH1, RARA, RARB, RARG, RASA1, RASA2, RASAL2, RASEF, RASGEF1B, RASGRF1, RASGRF2, RASGRP2, RASGRP4, RASIP1, RASL10B, RASSF3, RASSF4, RASSF5, RASSF7, RASSF8, RASSF9, RAVER1, RAVER2, RBBP5,
RBBP6, RBBP7, RBBP8, RBCK1, RBFA, RBFOX2, RBFOX3, RBL1, RBL2, RBM12, RBM14, RBM15, RBM15B, RBM22, RBM23, RBM25, RBM26, RBM27, RBM28, RBM48, RBM7, RBM8A, RBMS1, RBMS2, RBMS3,
RBMX, RBMXL1, RBPJ, RBX1, RC3H1, RC3H2, RCAN1, RCBTB1, RCBTB2, RCC2, RCCD1, RCHY1, RCOR1, RCOR3, RD3, RDH10, RDH11, RDH13, RDH5, RDX, REEP3, REEP6, REL, RELA, RELB,
RELN, RENBP, REPIN1, REPS1, RERE, RESF1, RETREG1, RETSAT, REV1, REV3L, REX1BD, REXO2, REXO4, RFC1, RFC2, RFC5, RFFL, RFWD3, RFX1, RFX2, RFX3, RFX5, RFX6, RFX7, RFX8,
RFXANK, RGL1, RGL2, RGMB, RGPD8, RGS10, RGS12, RGS14, RGS20, RGS22, RGS3, RGS7BP, RGS9, RGS9BP, RHBDD1, RHBDD3, RHBDF1, RHBDF2, RHCE, RHOA, RHOBTB1, RHOBTB2, RHOBTB3, RHOC, RHOD,
RHOF, RHOH, RHOJ, RHOQ, RHOT1, RHOU, RIBC1, RIC1, RIC3, RIC8B, RIF1, RILPL1, RIMKLB, RIMS3, RIOK2, RIPOR1, RIT1, RITA1, RLIG1, RMC1, RMDN1, RMDN3, RMND1, RMND5A, RMND5B,
RMP64, RNASE4, RNASE8, RNASEH2B, RNASEH2C, RNASEK, RNASEK-C17orf49, RND3, RNF103, RNF11, RNF115, RNF121, RNF123, RNF126, RNF13, RNF130, RNF139, RNF145, RNF146, RNF149, RNF150, RNF157, RNF168, RNF169, RNF17,
RNF170, RNF187, RNF214, RNF215, RNF216, RNF220, RNF225, RNF26, RNF31, RNF43, RNF44, RNF5, RNF8, RNFT1, RNPS1, RO60, ROBO1, ROCK2, ROGDI, ROR1, RORA, RP2, RPA3, RPAP2, RPF1,
RPGRIP1L, RPH3AL, RPL10A, RPL12, RPL15, RPL19, RPL22, RPL23A, RPL24, RPL26, RPL26L1, RPL27, RPL27A, RPL29, RPL3, RPL30, RPL35, RPL36A, RPL36A-HNRNPH2, RPL37, RPL38, RPL39, RPL3L, RPL4, RPL41,
RPL6, RPL7, RPL9, RPLP1, RPN2, RPP14, RPP21, RPP25L, RPP40, RPRD1A, RPRD1B, RPRD2, RPS11, RPS14, RPS15A, RPS16, RPS17, RPS19, RPS23, RPS24, RPS26, RPS27, RPS29, RPS6, RPS6KA1,
RPS6KA2, RPS6KA3, RPS6KA6, RPS6KB2, RPS6KC1, RPS6KL1, RPS7, RPS9, RPSA, RPTOR, RRAGC, RRAGD, RRBP1, RREB1, RRM2, RRN3, RRP1, RRP12, RRP15, RRP1B, RSAD1, RSBN1, RSBN1L, RSF1, RSPH14,
RSPH4A, RSPO2, RSRC1, RSRC2, RSRP1, RSU1, RTCA, RTCB, RTEL1, RTF2, RTKN, RTKN2, RTL10, RTL6, RTL8C, RTN1, RTN2, RTN3, RTN4, RTN4R, RTN4RL1, RTN4RL2, RTTN, RUBCN, RUFY1,
RUFY2, RUFY3, RUFY4, RUMY1, RUMY2, RUNDC3A, RUNX1T1, RUNX2, RUNX3, RUSC1, RUSC2, RUSF1, RUVBL1, RUVBL2, RWDD1, RWDD2A, RWDD4, RXYLT1, RYR1, RYR2, RYR3, S100A10, S100A11, S100A14, S100A2,
S100A4, S100PBP, S1PR1, SAC3D1, SACK1A, SACK1E, SACM1L, SAFB, SAFB2, SAG, SALL1, SALL2, SAMD10, SAMD11, SAMD12, SAMD13, SAMD14, SAMD5, SAMM50, SANBR, SAP130, SAP30, SAP30BP, SAP30L, SAR1A,
SARAF, SARS1, SARS2, SART1, SART3, SASH1, SASS6, SATB1, SAXO5, SAYSD1, SBDS, SBK2, SBNO2, SCAMP1, SCAMP2, SCAMP4, SCAMP5, SCAND3, SCAP, SCAPER, SCARB1, SCCPDH, SCD5, SCFD2, SCG2,
SCG3, SCG5, SCLT1, SCLY, SCMH1, SCML1, SCN1B, SCN2A, SCN2B, SCN4A, SCN4B, SCN9A, SCNM1, SCNN1B, SCO1, SCOC, SCP2, SCRN1, SCRN2, SCRN3, SCYL1, SCYL2, SDC1, SDCBP, SDCBP2,
SDCCAG8, SDF2, SDHA, SDHAF1, SDHB, SDHC, SDK2, SDSL, SEC11A, SEC13, SEC14L1, SEC14L2, SEC14L5, SEC16B, SEC22B, SEC22C, SEC23B, SEC24A, SEC24D, SEC31A, SEC31B, SEC61A2, SEC61B, SECISBP2L, SEH1L,
SELENOH, SELENOI, SELENOK, SELENOM, SELENOP, SELENOS, SELENOW, SELPLG, SEMA3A, SEMA3D, SEMA4A, SEMA4B, SEMA4D, SEMA6A, SEMA6C, SENP1, SENP6, SENP8, SEPHS1, SEPSECS, SEPTIN1, SEPTIN10, SEPTIN11, SEPTIN2, SEPTIN3,
SEPTIN4, SEPTIN6, SEPTIN7, SEPTIN8, SEPTIN9, SERAC1, SERBP1, SERF2, SERINC3, SERPINB6, SERPINF1, SERPINH1, SERPINI1, SERTAD1, SERTAD3, SERTAD4, SESN1, SESN2, SET, SETBP1, SETD1A, SETD1B, SETD2, SETD4, SETD5,
SETD7, SETMAR, SEZ6, SEZ6L2, SF3A2, SF3A3, SF3B2, SF3B4, SF3B5, SF3B6, SFI1, SFN, SFPQ, SFR1, SFRP4, SFSWAP, SFXN3, SFXN5, SGCE, SGF29, SGIP1, SGK1, SGK3, SGMS1, SGO1,
SGO2, SGPP2, SGTA, SGTB, SH2B1, SH2B2, SH2D7, SH3BGR, SH3BGRL2, SH3BP1, SH3BP2, SH3BP4, SH3BP5, SH3D19, SH3GLB1, SH3GLB2, SH3PXD2A, SH3RF1, SH3RF2, SH3YL1, SHANK2, SHARPIN, SHB, SHC2, SHC4,
SHCBP1, SHFL, SHH, SHISA4, SHISA5, SHISA7, SHISA8, SHISAL2B, SHKBP1, SHLD3, SHMT1, SHMT2, SHOC2, SHPRH, SHROOM1, SHROOM3, SHTN1, SIAE, SIAH1, SIAH2, SIDT1, SIDT2, SIGLEC15, SIGLECL1, SIGMAR1,
SIK2, SIL1, SIM1, SIN3A, SIN3B, SINHCAF, SIPA1, SIRT1, SIRT2, SIRT3, SIRT4, SIRT6, SIVA1, SIX1, SIX2, SIX3, SIX4, SKA1, SKA2, SKAP1, SKIDA1, SKIL, SKOR2, SKP1, SKP2,
SLAIN1, SLAIN2, SLAMF7, SLBP, SLC11A2, SLC12A1, SLC12A2, SLC12A6, SLC13A4, SLC16A1, SLC16A3, SLC16A5, SLC16A7, SLC17A5, SLC18A3, SLC19A1, SLC19A2, SLC1A3, SLC1A4, SLC20A1, SLC22A11, SLC22A15, SLC22A17, SLC22A23, SLC22A31,
SLC22A4, SLC22A5, SLC23A2, SLC24A1, SLC24A4, SLC25A1, SLC25A12, SLC25A14, SLC25A19, SLC25A21, SLC25A22, SLC25A23, SLC25A3, SLC25A30, SLC25A35, SLC25A36, SLC25A37, SLC25A38, SLC25A39, SLC25A4, SLC25A43, SLC25A46, SLC25A5, SLC25A6, SLC26A6,
SLC27A1, SLC27A3, SLC27A6, SLC29A1, SLC2A1, SLC2A8, SLC30A1, SLC30A4, SLC30A5, SLC30A6, SLC30A7, SLC33A1, SLC33A2, SLC34A3, SLC35A2, SLC35A3, SLC35A5, SLC35B1, SLC35B2, SLC35B3, SLC35B4, SLC35C1, SLC35D3, SLC35D4, SLC35E1,
SLC35E2A, SLC35E2B, SLC35G2, SLC37A3, SLC38A1, SLC38A12, SLC38A2, SLC38A5, SLC38A6, SLC38A7, SLC38A9, SLC39A1, SLC39A13, SLC39A3, SLC39A8, SLC3A2, SLC40A1, SLC41A1, SLC41A2, SLC41A3, SLC43A1, SLC43A2, SLC44A1, SLC46A1, SLC49A4,
SLC4A2, SLC4A3, SLC4A4, SLC4A8, SLC52A3, SLC5A1, SLC5A10, SLC5A6, SLC60A1, SLC60A2, SLC61A1, SLC66A2, SLC66A3, SLC67A1, SLC68A1, SLC6A12, SLC6A15, SLC6A2, SLC6A6, SLC6A8, SLC6A9, SLC71A2, SLC71A3P, SLC7A2, SLC7A6,
SLC7A6OS, SLC7A7, SLC7A8, SLC8B1, SLC9A1, SLC9A5, SLC9A6, SLC9B1, SLC9C2, SLC9D1, SLCO2A1, SLCO2B1, SLCO3A1, SLCO4A1, SLF2, SLFN11, SLFN12, SLIT2, SLITRK5, SLK, SLU7, SLX4IP, SLX9, SMAD1, SMAD3,
SMAD4, SMAD5, SMAD9, SMAGP, SMAP1, SMARCA2, SMARCAD1, SMARCAL1, SMARCD2, SMARCD3, SMC1A, SMC2, SMC3, SMC4, SMC6, SMCR8, SMG1, SMG5, SMG6, SMG7, SMIM10, SMIM10L1, SMIM12, SMIM13, SMIM14,
SMIM18, SMIM29, SMIM3, SMIM30, SMIM5, SMIM7, SMNDC1, SMO, SMOC1, SMOX, SMPD2, SMPD4, SMS, SMU1, SMUG1, SMYD5, SNAP25, SNAP29, SNAP47, SNAPC5, SNAPIN, SNCA, SNCAIP, SNCG, SNED1,
SNPH, SNRNP200, SNRNP27, SNRNP70, SNRPC, SNRPD2, SNRPG, SNTB2, SNUPN, SNX10, SNX11, SNX14, SNX15, SNX16, SNX2, SNX24, SNX25, SNX27, SNX5, SNX8, SOBP, SOCS2, SOCS4, SOCS5, SOCS6,
SOCS7, SOD1, SOD2, SON, SORBS1, SORBS3, SORCS2, SORL1, SORT1, SOS1, SOS2, SOWAHC, SOWAHD, SOX12, SOX21, SOX6, SOX7, SOX8, SOX9, SP1, SP3, SP4, SPA17, SPAAR, SPAG1,
SPAG16, SPAG4, SPAG7, SPAG8, SPAG9, SPARC, SPARCL1, SPART, SPATA13, SPATA17, SPATA20, SPATA22, SPATA24, SPATA2L, SPATA4, SPATA7, SPATS2L, SPCS1, SPECC1, SPEG, SPESP1, SPG7, SPHK1, SPHK2, SPI1,
SPIN1, SPIN2B, SPIN3, SPINK2, SPINK9, SPINT2, SPMAP2L, SPMIP10, SPNS1, SPNS2, SPNS3, SPOCD1, SPOCK2, SPON1, SPOP, SPPL2B, SPPL3, SPRED2, SPRED3, SPRR2D, SPRY1, SPRY2, SPRY4, SPRYD3, SPSB2,
SPSB3, SPTAN1, SPTB, SPTBN1, SPTBN4, SPTLC2, SPTSSB, SPTY2D1, SQLE, SQSTM1, SRC, SRCAP, SREBF1, SREBF2, SREK1, SREK1IP1, SRF, SRFBP1, SRGAP2, SRGAP2C, SRGAP3, SRI, SRM, SRP19, SRP54,
SRPK1, SRPK2, SRRD, SRRM1, SRRM2, SRRT, SRSF1, SRSF10, SRSF12, SRSF2, SRSF4, SRSF5, SRXN1, SS18, SS18L1, SS18L2, SSB, SSBP1, SSBP2, SSBP3, SSBP4, SSMEM1, SSPOP, SSR1, SSR3,
SSRP1, SSTR5, SSX3, ST20, ST3GAL1, ST3GAL2, ST3GAL4, ST3GAL5, ST3GAL6, ST6GAL1, ST6GALNAC1, ST6GALNAC2, ST6GALNAC4, ST6GALNAC6, ST7, ST8SIA2, STAG1, STAG2, STAG3, STAP2, STAR, STARD10, STARD13, STARD3, STARD3NL,
STARD5, STAT1, STAT2, STAT3, STAT5A, STAT6, STAU2, STC1, STC2, STEAP2, STEAP3, STEEP1, STIL, STIM1, STING1, STK10, STK11, STK11IP, STK16, STK17B, STK25, STK3, STK32A, STK32B, STK32C,
STK35, STK36, STK38, STK38L, STMN1, STMN2, STMN3, STMND1, STN1, STOML2, STON2, STOX2, STPG1, STPG2, STPG4, STRA6, STRADA, STRADB, STRAP, STRIP1, STRIP2, STRN4, STT3B, STUB1, STUM,
STX11, STX12, STX16, STX16-NPEPL1, STX17, STX18, STX1A, STX1B, STX3, STX4, STX6, STX7, STX8, STXBP1, STXBP5L, STYX, SUB1, SUCLG1, SUCO, SUFU, SUGCT, SULF1, SULT1A1, SULT2B1, SULT6B1,
SUPT20H, SUPT3H, SUPT4H1, SUPT5H, SUPT6H, SUSD2, SUSD3, SUSD4, SUSD6, SUV39H2, SV2A, SV2B, SV2C, SVBP, SVIL, SVIP, SVOP, SWI5, SWT1, SYAP1, SYBU, SYCN, SYCP2, SYDE1, SYDE2,
SYF2, SYMPK, SYN1, SYN2, SYN3, SYNC, SYNCRIP, SYNE1, SYNE2, SYNE4, SYNGAP1, SYNGR2, SYNGR3, SYNGR4, SYNJ1, SYNJ2, SYNPO, SYNPO2, SYP, SYS1, SYS1-DBNDD2, SYT1, SYT10, SYT12, SYT14,
SYT17, SYT3, SYTL1, SYTL2, SYVN1, SZRD1, TAB2, TAB3, TACC1, TACC2, TACC3, TACO1, TADA1, TADA3, TAF1, TAF11, TAF13, TAF15, TAF1A, TAF1B, TAF1D, TAF2, TAF4B, TAF5, TAF5L,
TAF8, TAFA2, TAFAZZIN, TAGLN, TAGLN2, TAL1, TALDO1, TAMALIN, TANC1, TANGO2, TANK, TAOK3, TAP1, TAPBP, TAPBPL, TAPT1, TARBP1, TARBP2, TARDBP, TARS1, TARS2, TASOR, TATDN2, TATDN3, TAX1BP1,
TBC1D14, TBC1D16, TBC1D17, TBC1D19, TBC1D2, TBC1D22B, TBC1D23, TBC1D24, TBC1D30, TBC1D31, TBC1D4, TBC1D5, TBC1D8B, TBC1D9B, TBCA, TBCB, TBCC, TBCE, TBKBP1, TBL2, TBL3, TBP, TBPL1, TBX1, TBX4,
TBX6, TBXA2R, TCAIM, TCAP, TCEA1, TCEA2, TCEAL1, TCEAL4, TCEANC2, TCF12, TCF19, TCF24, TCF25, TCF3, TCF4, TCF7, TCF7L1, TCF7L2, TCP11L2, TCTN1, TDG, TDP1, TDRKH, TECPR2, TECR,
TEDC1, TEF, TEFM, TEKT1, TEKT2, TELO2, TENM3, TENM4, TENT2, TENT4B, TENT5B, TEP1, TEPSIN, TERF1, TERF2, TESC, TESK1, TET1, TEX13A, TEX13B, TEX261, TEX30, TEX38, TEX48, TEX53,
TFAM, TFAP2A, TFAP2C, TFB2M, TFDP2, TFE3, TFEB, TFPI, TFPT, TFR2, TGDS, TGFB2, TGFB3, TGFBR1, TGFBR3, TGIF1, TGIF2, TGM2, TGM3, TGOLN2, THADA, THAP1, THAP11, THAP12, THAP3,
THAP4, THAP5, THAP6, THAP7, THAP8, THBD, THEM4, THEM6, THNSL1, THNSL2, THOC5, THOP1, THRAP3, THRB, THUMPD1, THUMPD3, THY1, TIAL1, TIAM1, TICAM1, TICAM2, TIGD5, TIMELESS, TIMM13, TIMM17B,
TIMM21, TIMM23B, TIMM50, TIMM9, TIPE1, TIPE3, TIPIN, TIPRL, TJAP1, TJP1, TJP2, TJP3, TK2, TLCD3A, TLCD3B, TLCD4, TLCD5, TLE2, TLE3, TLE4, TLE6, TLK1, TLK2, TLL2, TLR3,
TLR5, TLX1, TLX3, TM4SF1, TM4SF4, TM6SF1, TM7SF2, TM9SF1, TMBIM1, TMBIM4, TMBIM6, TMC2, TMC4, TMC6, TMC7, TMCC1, TMCC2, TMCO1, TMCO2, TMCO4, TMED5, TMED7, TMED8, TMED9, TMEFF2,
TMEM100, TMEM101, TMEM105, TMEM107, TMEM109, TMEM115, TMEM116, TMEM117, TMEM120A, TMEM120B, TMEM121, TMEM127, TMEM128, TMEM131, TMEM131L, TMEM132A, TMEM132B, TMEM134, TMEM143, TMEM144, TMEM145, TMEM161A, TMEM161B, TMEM164, TMEM167B,
TMEM17, TMEM170A, TMEM177, TMEM179B, TMEM184B, TMEM191C, TMEM192, TMEM198, TMEM200C, TMEM201, TMEM203, TMEM209, TMEM217, TMEM218, TMEM219, TMEM222, TMEM232, TMEM233, TMEM243, TMEM245, TMEM247, TMEM248, TMEM250, TMEM253, TMEM254,
TMEM255A, TMEM256, TMEM256-PLSCR3, TMEM258, TMEM259, TMEM260, TMEM263, TMEM268, TMEM35B, TMEM38A, TMEM39A, TMEM39B, TMEM40, TMEM44, TMEM45A, TMEM52, TMEM54, TMEM63A, TMEM64, TMEM69, TMEM70, TMEM74B, TMEM79, TMEM87A, TMEM97,
TMEM98, TMEM9B, TMLHE, TMOD1, TMOD2, TMOD3, TMOD4, TMPPE, TMPRSS11A, TMPRSS4, TMPRSS7, TMSB10, TMSB15A, TMSB15B, TMSB4X, TMT1A, TMT1B, TMTC1, TMUB2, TMX2, TNC, TNFRSF10A, TNFRSF10B, TNFRSF14, TNFRSF21,
TNFSF18, TNIK, TNIP1, TNK2, TNPO1, TNPO2, TNRC18, TNRC6A, TNRC6B, TNRC6C, TNS1, TNS2, TNXB, TOB1, TOB2, TOGARAM1, TOLLIP, TOM1L1, TOMM22, TOMM40, TOMM40L, TOMM6, TOMM7, TOP1MT, TOP2A,
TOP3A, TOP3B, TOP6BL, TOPBP1, TOR1AIP1, TOR1B, TOR4A, TOX, TOX2, TOX3, TOX4, TP53BP1, TP53I3, TP53INP1, TP53TG5, TP73, TPBG, TPBGL, TPCN1, TPD52, TPD52L1, TPD52L2, TPGS1, TPI1, TPK1,
TPM3, TPM4, TPMT, TPP1, TPP2, TPR, TPRA1, TPRKB, TPSAB1, TPSB2, TPSD1, TPST1, TPT1, TPX2, TRA2B, TRAF2, TRAF3IP2, TRAF3IP3, TRAF4, TRAF5, TRAF6, TRAF7, TRAJ2, TRAJ27, TRAJ28,
TRAJ3, TRAJ56, TRAJ57, TRAJ59, TRAJ7, TRAK1, TRAK2, TRAPPC1, TRAPPC10, TRAPPC11, TRAPPC13, TRAPPC14, TRAPPC3, TRAPPC8, TRAPPC9, TRDMT1, TRERF1, TREX1, TRIAP1, TRIB1, TRIB2, TRIB3, TRIM11, TRIM14, TRIM15,
TRIM16, TRIM23, TRIM24, TRIM25, TRIM27, TRIM28, TRIM29, TRIM31, TRIM32, TRIM36, TRIM37, TRIM38, TRIM4, TRIM41, TRIM47, TRIM5, TRIM6, TRIM6-TRIM34, TRIM67, TRIM69, TRIM7, TRIM8, TRIM9, TRIO, TRIOBP,
TRIP10, TRIP11, TRIP4, TRIP6, TRIQK, TRIR, TRMO, TRMT1, TRMT10B, TRMT13, TRMT1L, TRMT2A, TRMT5, TRMT9B, TRMU, TRNP1, TRO, TRPA1, TRPC3, TRPM8, TRPS1, TRPV1, TRPV2, TRRAP, TRUB1,
TRUB2, TSC1, TSC2, TSC22D1, TSC22D2, TSC22D3, TSC22D4, TSEN2, TSEN34, TSEN54, TSFM, TSG101, TSGA10, TSHR, TSHZ1, TSHZ3, TSKS, TSKU, TSLIG1, TSLIG2, TSLIG3A, TSLIG3B, TSLP, TSN, TSNAXIP1,
TSPAN1, TSPAN10, TSPAN12, TSPAN15, TSPAN3, TSPAN31, TSPAN33, TSPAN4, TSPAN5, TSPAN7, TSPOAP1, TSPYL2, TSR1, TSSK6, TST, TSTD2, TTC12, TTC13, TTC14, TTC16, TTC19, TTC21A, TTC21B, TTC23, TTC28,
TTC3, TTC31, TTC38, TTC39A, TTC39B, TTC4, TTC5, TTC7A, TTC9C, TTF2, TTI2, TTLL10, TTLL11, TTLL12, TTLL13, TTLL6, TTLL7, TTLL9, TTYH2, TUB, TUBA1A, TUBA1C, TUBA4A, TUBB, TUBB2A,
TUBB3, TUBB4A, TUBB4B, TUBE1, TUBG2, TUBGCP6, TUFM, TULP3, TULP4, TUSC1, TUT1, TUT4, TUT7, TVP23B, TWF1, TWSG1, TXLNA, TXLNB, TXLNG, TXN2, TXNDC11, TXNDC17, TXNDC2, TXNDC9, TXNL1,
TXNL4A, TXNRD1, TYK2, TYMS, TYRO3, TYSND1, TYW1, TYW1B, TYW3, U2AF1L4, U2AF2, U2SURP, UAP1, UBA1, UBA2, UBA3, UBAC1, UBALD1, UBALD2, UBAP2, UBASH3B, UBC, UBE2A, UBE2B, UBE2D3,
UBE2E1, UBE2E3, UBE2F, UBE2G1, UBE2H, UBE2I, UBE2L5, UBE2N, UBE2O, UBE2Q2, UBE2S, UBE2T, UBE2Z, UBE3B, UBE3D, UBL3, UBL4A, UBN1, UBOX5, UBP1, UBQLN1, UBR2, UBR5, UBTD2, UBTF,
UBXN1, UBXN11, UBXN2A, UBXN6, UBXN7, UCHL1, UCHL3, UCHL5, UCKL1, UCN2, UCP2, UEVLD, UFC1, UFD1, UFL1, UFSP1, UFSP2, UGT3A1, UHMK1, UHRF2, UIMC1, ULK3, ULK4, UMAD1, UNC119,
UNC119B, UNC13D, UNC45A, UNC5B, UNC79, UNK, UNKL, UPF2, UPK1B, UPP1, UPP2, UQCC1, UQCC2, UQCC3, UQCC6, UQCR10, UQCRC1, UQCRC2, UQCRH, UQCRQ, URB1, URGCP, URI1, UROD, UROS,
USE1, USF3, USH1G, USHBP1, USP12, USP15, USP20, USP21, USP22, USP32, USP34, USP37, USP4, USP40, USP43, USP48, USP5, UST, UTP15, UTP18, UTP4, UVRAG, UXS1, UXT, VAC14,
VAMP2, VAMP3, VAMP7, VANGL1, VANGL2, VARS1, VARS2, VASH2, VASP, VAT1, VAV3, VAX2, VBP1, VCF1, VCP, VCPIP1, VCPKMT, VCX, VDAC2, VDAC3, VDR, VEGFA, VEZF1, VGF, VGLL2,
VGLL4, VIL1, VILL, VIPR1, VIPR2, VIRMA, VIT, VLDLR, VMP1, VOPP1, VPS13A, VPS13B, VPS25, VPS26A, VPS28, VPS29, VPS33A, VPS35, VPS35L, VPS36, VPS37C, VPS37D, VPS45, VPS4B, VPS51,
VPS53, VPS54, VPS72, VPS8, VRTN, VSIG10, VSIG10L, VSTM2A, VTA1, VTI1A, VWA3A, VWA5B2, VWA7, VXN, WAPL, WARS1, WAS, WASF1, WASF2, WASF3, WASHC2A, WASHC3, WASHC5, WASL, WBP1L,
WBP2, WDCP, WDFY3, WDHD1, WDR1, WDR11, WDR12, WDR20, WDR25, WDR26, WDR3, WDR31, WDR36, WDR37, WDR4, WDR43, WDR44, WDR47, WDR5, WDR54, WDR55, WDR59, WDR5B, WDR62, WDR7,
WDR73, WDR74, WDR75, WDR77, WDR83, WDR83OS, WDR89, WDR90, WDR91, WDSUB1, WDTC1, WEE1, WFDC1, WFDC10B, WFDC13, WFDC3, WFDC6, WHR1, WHRN, WIPF1, WIPF2, WIPI1, WIZ, WLS, WNK4,
WNT10A, WNT16, WNT3, WNT9B, WRAP53, WRAP73, WRNIP1, WSB1, WSB2, WSCD1, WSCD2, WT1, WTAP, WWC1, WWC2, WWTR1, XAB2, XIAP, XKR4, XPNPEP1, XPO1, XPO7, XRCC1, XRCC6, XTBD1,
XXYLT1, XYLB, XYLT2, YAF2, YAP1, YARS1, YBEY, YBX3, YIF1B, YIPF3, YIPF4, YIPF5, YIPF6, YJU2, YKT6, YOD1, YPEL2, YPEL3, YPEL5, YTHDC2, YTHDF1, YTHDF2, YWHAB, YWHAE, YWHAG,
YWHAQ, YWHAZ, YY1, YY1AP1, ZBED4, ZBED6, ZBTB1, ZBTB12, ZBTB14, ZBTB16, ZBTB17, ZBTB18, ZBTB20, ZBTB24, ZBTB25, ZBTB3, ZBTB35, ZBTB37, ZBTB38, ZBTB40, ZBTB41, ZBTB45, ZBTB5, ZBTB7A, ZBTB7C,
ZBTB8A, ZBTB8B, ZBTB9, ZC3H10, ZC3H11A, ZC3H12A, ZC3H12C, ZC3H12D, ZC3H14, ZC3H15, ZC3H3, ZC3H6, ZC3H7A, ZC3H7B, ZC3HAV1, ZCCHC2, ZCCHC7, ZCCHC8, ZCCHC9, ZCWPW1, ZDHHC1, ZDHHC14, ZDHHC17, ZDHHC18, ZDHHC2,
ZDHHC20, ZDHHC21, ZDHHC22, ZDHHC23, ZDHHC24, ZDHHC4, ZDHHC5, ZDHHC7, ZDHHC8, ZDHHC9, ZEB1, ZEB2, ZFAND1, ZFAND2B, ZFAND3, ZFAND5, ZFHX2, ZFHX3, ZFHX4, ZFP1, ZFP28, ZFP30, ZFP36L1, ZFP41, ZFP62,
ZFP64, ZFP82, ZFP91, ZFPL1, ZFPM1, ZFTRAF1, ZFYVE1, ZGRF1, ZHX3, ZIC2, ZKSCAN2, ZKSCAN4, ZKSCAN5, ZMIZ1, ZMYM1, ZMYM3, ZMYM4, ZMYND11, ZMYND15, ZMYND19, ZMYND8, ZNF101, ZNF121, ZNF133, ZNF134,
ZNF136, ZNF143, ZNF146, ZNF148, ZNF16, ZNF160, ZNF165, ZNF169, ZNF174, ZNF175, ZNF180, ZNF19, ZNF208, ZNF211, ZNF212, ZNF217, ZNF219, ZNF224, ZNF225, ZNF227, ZNF229, ZNF230, ZNF234, ZNF235, ZNF239,
ZNF24, ZNF253, ZNF254, ZNF256, ZNF260, ZNF263, ZNF267, ZNF273, ZNF274, ZNF275, ZNF277, ZNF28, ZNF280C, ZNF281, ZNF282, ZNF285, ZNF286A, ZNF286B, ZNF30, ZNF300, ZNF304, ZNF317, ZNF318, ZNF320, ZNF321P,
ZNF326, ZNF329, ZNF335, ZNF337, ZNF33A, ZNF33B, ZNF341, ZNF345, ZNF346, ZNF362, ZNF383, ZNF384, ZNF385A, ZNF385B, ZNF391, ZNF396, ZNF398, ZNF404, ZNF41, ZNF410, ZNF418, ZNF420, ZNF423, ZNF428, ZNF436,
ZNF440, ZNF442, ZNF443, ZNF445, ZNF446, ZNF449, ZNF45, ZNF460, ZNF462, ZNF467, ZNF468, ZNF470, ZNF48, ZNF483, ZNF500, ZNF506, ZNF510, ZNF512, ZNF513, ZNF514, ZNF516, ZNF518A, ZNF521, ZNF524, ZNF526,
ZNF529, ZNF540, ZNF543, ZNF546, ZNF549, ZNF552, ZNF554, ZNF558, ZNF561, ZNF562, ZNF564, ZNF565, ZNF566, ZNF568, ZNF569, ZNF570, ZNF577, ZNF581, ZNF584, ZNF585B, ZNF586, ZNF596, ZNF600, ZNF605, ZNF608,
ZNF609, ZNF613, ZNF615, ZNF620, ZNF621, ZNF623, ZNF627, ZNF628, ZNF629, ZNF639, ZNF641, ZNF644, ZNF652, ZNF653, ZNF665, ZNF668, ZNF669, ZNF674, ZNF678, ZNF684, ZNF687, ZNF688, ZNF689, ZNF697, ZNF699,
ZNF700, ZNF703, ZNF704, ZNF706, ZNF709, ZNF710, ZNF740, ZNF747, ZNF75D, ZNF76, ZNF765, ZNF77, ZNF770, ZNF772, ZNF773, ZNF775, ZNF777, ZNF778, ZNF781, ZNF782, ZNF786, ZNF788P, ZNF789, ZNF790, ZNF792,
ZNF793, ZNF804B, ZNF805, ZNF81, ZNF816, ZNF821, ZNF823, ZNF827, ZNF829, ZNF836, ZNF839, ZNF845, ZNF85, ZNF850, ZNF853, ZNF860, ZNF865, ZNF875, ZNF878, ZNG1B, ZNHIT1, ZNHIT2, ZNHIT3, ZNHIT6, ZNRD2,
ZNRF1, ZNRF2, ZNRF3, ZSCAN10, ZSCAN16, ZSCAN18, ZSCAN2, ZSCAN20, ZSCAN30, ZSCAN32, ZSCAN9, ZSWIM2, ZSWIM4, ZSWIM5, ZSWIM6, ZSWIM8, ZSWIM9, ZUP1, ZW10, ZWILCH, ZXDB, ZYG11A, ZYX, ZZEF1, ZZZ3
